# oxidoreductase complex (GO:1990204)

Organism: Mus musculus
Source: miEAA, GO Annotations indirect mature

microRNAs (5):
- mmu-miR-19b-3p
- mmu-miR-24-3p
- mmu-miR-301b-3p
- mmu-miR-34b-3p
- mmu-miR-449a-3p
